Organism: Homo sapiens
Source: ChEA3 tissue library, lymphatic
Content: genes co-expressed with the factor in samples of this tissue

Co-expressed genes (300):
MAK, RP11-153M7.3, ZNF264, CALM2P2, FERP1, AC006946.12, TLCD3B, HOATZ, ZNF43, C6orf163, SLED1, GYG2P1, RP11-169L17.3, ZNF398, ZNF483, FBXL20, AP006285.1, AP006285.2, LRP2BP, ZNF347, PPARGC1B, RFTN2, ZNF791, ZNF169, ZNF8,
ZNF805, VPS53, SLC36A3, ZNF766, CEP104, DRC3, AL049794.1, GCM1, RP11-56B16.1, MAGEB10, ZNF70, BLOC1S3, C8orf34, LRRC74B, ZNF200, AGO1, ZNF708, SMG1P7, CDC20B, CHRNB4, ZNF555, AC111200.2, RP11-820K3.3, TSPAN19, HCN1,
XPNPEP3, MCM9, RP11-162G10.1, ZNF630, SLC34A3, RP11-737O24.3, AP4S1, RPL12P11, IPO7P1, CDH18, DLK2, ZNF850, RPS6KB1, RP11-188C12.2, CTD-2021A8.3, CCDC40, UBN2, NPAP1, TESK2, ACP4, YBX1P8, FAM161A, ZFYVE26, USP24, RBSN,
CFAP74, NCMAP, TAS2R13, PCDHGB8P, PTGES3L, ASPHD2, ZNF587, AKAP11, LRCH3, RC3H1, AGO3, SEPTIN14, BTBD18, RP11-390M11.1, ELK4, ZNF433, TREH, ERVW-1, REL, GGNBP1, TERB2, ZNF382, ZNF724, CENPUP2, TRPM2,
KMT2A, NUAK2, CYP1A2, AL023875.1, GJC1, GLIPR1L2, SAMD5, RP11-775J23.2, UNGP1, CTB-134H23.3, ATXN7L1, SMCR8, AC136289.1, ANKLE1, DHX36, HOOK3, CASTOR3P, ZBTB24, AC068044.1, SEC14L4, FANCD2OS, MDS2, OTUD3, PGBD4, BSN,
SH3GL1P2, OLA1P2, RAB3IP, RP13-228J13.8, HPS5, RPS16P5, ZNF557, ZNF675, RP11-355K23B.1, INO80, RP1L1, RPL3L, ZNF507, RP11-543P15.1, BCL2L14, SLC16A6P1, ZNF506, GOSR1, RP11-635N19.2, RP11-753B7.2, UBE2V1P2, COX18, TYW5, RP4-673D20.3, KRT18P36,
MTND4P22, KBTBD12, NIM1K, PAQR5, POM121L8P, CTD-2555K7.3, KRT18P47, RP11-486O13.3, USP12PY, S100A11P1, EGLN1P1, RP11-460N20.7, PSMD7P1, DAND5, PRDM2, ICE2P2, PROK2, RP11-1134I14.4, AC011933.2, ABHD17AP4, C11orf42, MAPK13, NT5DC3, PROK1, RP11-172F4.2,
HS6ST1P1, TRABD2A, CREBRF, BTNL8, AC105339.1, RP11-446E9.1, RP1-13D10.3, FAM120C, NUTM2E, ASH1L, ZNF665, RP11-455G16.1, ZNF616, SUCLG2P2, SLC37A2, SLC30A6, RP11-34P1.1, RP11-356C4.6, KCNRG, BEND3P2, ATP5MC2P4, AC074338.4, PUS10, SP3P, ZNF623,
RP11-302B13.5, MED13, AC115617.2, OLIG1, HNRNPCP3, RPS4XP13, ABHD1, ZNF568, ADGRE3, AFTPH, VN1R83P, NIPAL4, CCSER1, FBXL18, CTD-2207O23.10, GATAD2B, RP11-113K21.1, MOB3B, NPM1P26, SEH1L, PTCD2, UBQLN4P1, PKNOX2, RP11-1174L13.2, CTD-2010I16.1,
FAM227B, RP11-293B7.1, KLHL27, LLPH, TPM3P7, OR7A5, ALKBH5, GPR37L1, EXOSC6, SIRPAP1, CYB5R5, CFAP54, NRBF2P5, NUP43, BMS1P9, RP11-350J20.9, ZHX2, FCF1P7, PRRC2C, ZNF431, AC006014.7, RP11-288K12.1, TPTE2P6, ZBTB8B, FAM227A,
BEST1, TNFSF15, RP11-820K3.4, PHACTR2P1, TNRC6B, METTL16, HNRNPKP4, ENPP7P11, IGLC5, RP11-266L9.1, TRAJ35, KYNU, GABPB2, DACH2, GTF2A1, OBSCN-AS1, RP1-128O3.5, RP5-979D14.1, PHC3, SLC2A14, DNAJC19P5, RNMT, RP11-144H23.2, WHAMM, FRAT2,
USP34, SLC25A30, TTC9, ERC1, CTD-3035D6.1, CNOT1, CTC-412M14.5, LRRN2, DSC1, OPRD1, RP11-349G13.1, CMTM5, RP11-98J23.1, TAF1A, RALGAPA1, TAS2R43, CRISP3, ZXDA, SETD2, HTRA4, TMEM131, RP11-950K24.2, H4C15, RP11-392O18.2, ZBTB33

Transcription factor: ZNF587B (zinc finger protein 587B)
